# dethiobiotin transmembrane transporter activity

Organism: Candida albicans SC5314
Source: Gene Ontology annotations
Aspect: molecular function
Evidence codes: IBA biological aspect of ancestor; IEA electronic annotation

Enables the transfer of dethiobiotin from one side of a membrane to the other.

Genes annotated directly (1):
- VHT1: enables, IEA; IBA

Identifier: GO:1901604
Parent terms: is a monocarboxylic acid transmembrane transporter activity
